innate immune response
Drosophila melanogaster, Gene Ontology annotations

Innate immune responses are defense responses mediated by germline encoded components that directly recognize components of potential pathogens.

Identifier: GO:0045087
Synonyms: innate immunity; nonspecific immune response
Parent terms: is a immune response; is a defense response to symbiont
Child terms with annotated genes: RNAi-mediated antiviral immune response (5); melanization defense response (48); hemolymph coagulation (8); host-mediated suppression of symbiont invasion (4); antifungal innate immune response (10); antibacterial innate immune response (2); antiviral innate immune response (5)
Aspect: biological process
Evidence codes: IBA biological aspect of ancestor; IDA direct assay; IEA electronic annotation; IEP expression pattern; IGI genetic interaction; IMP mutant phenotype; NAS non-traceable author statement; TAS traceable author statement

Genes annotated directly (49):
- dgrn (degringolade): involved in, IMP PMID:28621429
- Dif (Dorsal-related immunity factor): involved in, IMP PMID:10197979; IBA; IEA
- dl (dorsal): involved in, IBA; IEA
- Dredd (Death related ced-3/Nedd2-like caspase): involved in, TAS PMID:11139276
- ECSIT (ECSIT): involved in, IMP PMID:10465784; IBA
- egr (eiger): involved in, IMP PMID:17381241; IMP PMID:20505310
- eya (eyes absent): involved in, IGI with DNaseII PMID:22916150
- grass (Gram-positive Specific Serine protease): involved in, IMP PMID:16631589; IMP PMID:18724373; IGI with sphe PMID:29211760; IBA
- He (Hemese): involved in, IMP PMID:12598653
- Herc4 (HECT and RLD domain containing E3 ubiquitin ligase 4): involved in, IMP PMID:26508789
- Hf (Helical Factor): involved in, IEP PMID:17399906
- kn (knot): involved in, IMP PMID:15314643
- modSP (modular serine protease): involved in, IMP PMID:26843333; IBA
- Myd88 (Myd88): involved in, IMP PMID:12351681; IBA
- PGRP-LA (Peptidoglycan recognition protein LA): involved in, NAS PMID:11106397
- PGRP-LB (Peptidoglycan recognition protein LB): involved in, NAS PMID:11106397; IEA
- PGRP-LD (Peptidoglycan recognition protein LD): involved in, NAS PMID:11106397
- PGRP-LE (Peptidoglycan recognition protein LE): involved in, NAS PMID:11106397
- PGRP-SA (Peptidoglycan recognition protein SA): involved in, NAS PMID:11106397; IEA
- PGRP-SB1 (Peptidoglycan recognition protein SB1): involved in, NAS PMID:11106397; IEA
- PGRP-SB2 (Peptidoglycan recognition protein SB2): involved in, NAS PMID:11106397; IEA
- PGRP-SC1a (Peptidoglycan recognition protein SC1a): involved in, NAS PMID:11106397; IEA
- PGRP-SC1b (Peptidoglycan recognition protein SC1b): involved in, NAS PMID:11106397; TAS PMID:15199956; IEA
- PGRP-SD (Peptidoglycan recognition protein SD): involved in, NAS PMID:11106397; IEA
- Pli (Pellino): involved in, IMP PMID:20117206
- pll (pelle): involved in, TAS PMID:10589682; IMP PMID:12351681; IEA
- POSH (Plenty of SH3s): involved in, IMP PMID:16179944
- psh (persephone): involved in, IMP PMID:18724373; IMP PMID:26843333; IMP PMID:29211760; IBA
- Pvr (PDGF- and VEGF-receptor related): involved in, IMP PMID:22722927
- Rala (Ras-like protein A): involved in, IDA PMID:17018283
- Sec5 (Secretory 5): involved in, IDA PMID:17018283
- SPE (Spatzle-Processing Enzyme): involved in, IMP PMID:16631589; IMP PMID:18724373; IMP PMID:26843333; IBA
- sphe (spheroide): involved in, IMP PMID:16631589; IMP PMID:29211760
- sphinx1 (sphinx1): involved in, IMP PMID:16631589; IBA
- sphinx2 (sphinx2): involved in, IMP PMID:16631589; IBA
- spirit (Serine Protease Immune Response Integrator): involved in, IMP PMID:16631589; IBA
- spz (spatzle): involved in, IDA PMID:17018283; IMP PMID:18724373; IMP PMID:19934223; IMP PMID:26843333; 1 more
- spz5 (spatzle 5): involved in, IMP PMID:30361090; IBA
- Targ (Tarag): acts upstream of, IMP PMID:34107298
- Tehao (tehao): involved in, IMP PMID:11881810; IBA
- Tep1 (Thioester-containing protein 1): involved in, IGI with Tep4, Tep3, Tep2 PMID:28874153
- Tep2 (Thioester-containing protein 2): involved in, IGI with Tep4, Tep3, Tep1 PMID:28874153
- Tep3 (Thioester-containing protein 3): involved in, IGI with Tep4, Tep2, Tep1 PMID:28874153
- Tep4 (Thioester-containing protein 4): involved in, IGI with Tep3, Tep2, Tep1 PMID:28874153
- Tg (Transglutaminase): involved in, IMP PMID:20169185; IBA
- Tl (Toll): involved in, IDA PMID:18583479; IMP PMID:31088910; IBA
- Toll-7 (Toll-7): involved in, IMP PMID:31088910
- Traf6 (TNF-receptor-associated factor 6): involved in, IMP PMID:14585960; IBA
- tub (tube): involved in, TAS PMID:10589682; IMP PMID:12351681

Genes annotated directly: involved in, IBA (97):
CG10232 CG10469 CG10472 CG10477 CG10764 CG11529 CG11664 CG11841 CG11842 CG11843 CG12133 CG13318 CG13527 CG14088 CG15873 CG16710 CG17475 CG17477 CG17572 CG18179 CG18180 CG18223 CG18420 CG18636 CG18754
CG30087 CG30091 CG30098 CG30187 CG30283 CG30286 CG30323 CG3088 CG31199 CG31200 CG31205 CG31219 CG31220 CG31265 CG31269 CG31326 CG33460 CG33461 CG33462 CG33465 CG34171 CG34409 CG3505 CG4053 CG42694
CG43110 CG43124 CG43125 CG43335 CG43336 CG43742 CG4650 CG4815 CG5246 CG5255 CG5909 CG6067 CG6592 CG7542 CG8329 CG8870 CG8952 CG9377 CG9649 CG9737 Erasp Hayan Jon25Bi Jon25Bii Jon25Biii
Jon44E Jon65Ai Jon65Aii Jon65Aiii Jon65Aiv Jon66Ci Jon66Cii Jon74E Jon99Ci Jon99Cii Jon99Fi Jon99Fii mask MP1 NT1 scaf snk spz3 spz4 spz6 Sting yip7

Genes annotated directly: involved in, IEA (5):
- CG12780 (uncharacterized protein)
- CG30148 (uncharacterized protein)
- aPKC (atypical protein kinase C)
- PGRP-SC2 (Peptidoglycan recognition protein SC2)
- GNBP-like3 (GNBP-like 3)

Further genes annotated to more specific terms (67):
- AGO2 (Argonaute 2)
- Als2 (Amyotrophic lateral sclerosis 2)
- BaraA1 (Baramicin A1)
- BaraA2 (Baramicin A2)
- betaCOP (Coat Protein (coatomer) beta)
- bsk (basket)
- Cdc42 (Cell division cycle 42)
- Cdk12 (Cyclin-dependent kinase 12)
- Cdk5 (Cyclin-dependent kinase 5)
- Cdk5alpha (Cdk5 activator-like protein)
- CG40160 (uncharacterized protein)
- CG42259 (uncharacterized protein)
- CG5390 (uncharacterized protein)
- CRIF (CR6-interacting factor)
- CtsK1 (Cathepsin K1)
- Dark (Death-associated APAF1-related killer)
- Dcr-2 (Dicer-2)
- DCTN1-p150 (Dynactin 1, p150 subunit)
- DCX-EMAP (Doublecortin-domain-containing echinoderm-microtubule-associated protein)
- Dhc64C (Dynein heavy chain 64C)
- dia (diaphanous)
- Dronc (Death regulator Nedd2-like caspase)
- Eb1 (Eb1)
- eIF3f1 (eukaryotic translation initiation factor 3 subunit f1)
- Eig71Ee (Ecdysone-induced gene 71Ee)
- Elp6 (Elongator complex protein 6)
- Eph (Eph receptor tyrosine kinase)
- Ephrin (ephrin)
- Exn (Ephexin)
- Flo2 (Flotillin 2)
- fon (fondue)
- Glt (Glutactin)
- GNBP3 (Gram-negative bacteria binding protein 3)
- Gr28b (Gustatory receptor 28b)
- grim (grim)
- hep (hemipterous)
- Hml (Hemolectin)
- IKKepsilon (I-kappaB kinase epsilon)
- Itgbn (Integrin betanu subunit)
- LanA (Laminin A)
- lectin-37Da (lectin-37Da)
- lectin-37Db (lectin-37Db)
- Mtl (Mig-2-like)
- Nrg (Neuroglian)
- PPO1 (Prophenoloxidase 1)
- PPO2 (Prophenoloxidase 2)
- PPO3 (Prophenoloxidase 3)
- Pten (Phosphatase and tensin homolog)
- Rab1 (Rab1)
- Rac1 (Rac1)
- Rac2 (Rac2)
- Rel (Relish)
- Rho1 (Rho1)
- RhoBTB (Rho-related BTB domain containing)
- RhoGEF3 (Rho guanine nucleotide exchange factor 3)
- RhoL (Rho-like)
- RhoU (RhoU)
- Sar1 (Secretion-associated Ras-related 1)
- Sarm (Sterile alpha and Armadillo motif)
- Shc (SHC-adaptor protein)
- Sp7 (Serine protease 7)
- Spn27A (Serpin 27A)
- Stat92E (Signal-transducer and activator of transcription protein at 92E)
- Taf11 (TBP-associated factor 11)
- Vav (Vav guanine nucleotide exchange factor)
- Vps2 (Vacuolar protein sorting 2)
- Zir (Zizimin-related)
